# ZNF226 (zinc finger protein 226)

Organism: Homo sapiens
Source: ChEA3 tissue library, brain
Content: genes co-expressed with the factor in samples of this tissue

Co-expressed genes (300):
RICTOR, PCNX4, TSLIG3A, OR56B2, AC098592.7, CTD-2301A4.1, PIP, PCMTD1P1, IGKV2D-28, FGFR2, SERPINB4, YIPF7, MYH10, OR5M12P, AC130360.8, ST8SIA1, HAUS6P2, PANK3, PIWIL4, ZNF603P, INO80, STX16, C1QTNF2, TMEM92, BICD2,
BCAP31P2, VPS50, GGT1, AC025263.3, INSRR, SDAD1P4, PAN2, SUCLA2P2, RP11-295P9.13, LRRC34, RP11-157L3.9, GAPDHP14, DENND10P1, CIP2A, OXNAD1, VWA5B1, RP11-343H5.4, SLC15A4, RPL9P31, ACTG1P24, TAS2R30, LYSMD1, NIN, HMGB3P3, DUSP16,
PIK3C3, AC004158.1, DNAAF11, FOXP1, EIF4A1P9, RP11-726G1.1, AGO1, MEMO1P1, MAML3, ARID1A, POU2F3, RIPK2, NKAIN3, ZNF410, OTUD7B, KRT18P57, MRPL49P1, IL18BP, COMMD10, TSHZ2, IQANK1, ACRBP, DENND5B, AGGF1P8, IAH1,
RGPD6, RP11-566F5.1, RP11-760D2.13, OVOS2P, LILRB4, RNF223, ALKBH8, ANKAR, CREBBP, ZKSCAN8P1, KLF8, BP-21201H5.1, CDKAL1, TMF1, TSBP1, NBPF11, HNRNPA1P76, FANCM, RP11-231P20.2, LAMTOR3P2, RP11-760D2.7, APC, NOTO, ILF2P1, RP11-19G24.2,
AC105052.1, CCL16, HMGN2P28, KMT2C, PCMTD1, RPL7P44, TRPS1, PAX4, RP11-12M9.4, RPS3AP22, RP11-108A14.2, LRRC19, IDH1, FKBP15, NBEAP1, SMG1P2, RP11-83J16.3, SIN3A, TIGD1, PCDH15, HK2, TCAF2, MLXIP, AC017083.2, NDST4,
RPS12P23, RP11-99A14.1, SACK1F, USP9YP3, PTPN13, TCERG1, MYOZ3, XRN1, GBP6, KLKP1, ABRA, SDR42E1, RPL23AP35, BRCA1, PIBF1, KCNH6, ENPP3, RP11-872D17.8, SLC22A16, WDR26, TP53, PLA2G4C, PIKFYVE, WTIP, RP1-95L4.3,
MPPED2, DBT, PYGL, GTF2B, PSD4, PRKCA, YWHAQP5, RP11-5A11.1, COQ4, SLFN12L, CASP2, MGAT4EP, TPTEP1, MFN1, NAA25, LRRC57, KLRA1P, KIDINS220, RAX2, DNAH14, RSPRY1, SEC14L6, CTC-281F24.3, YIPF6, AC073551.1,
ZNF674, CHRNB1, RP11-526A4.1, BCL10, AP002962.1, RP11-111F16.2, RP11-507M3.1, EEF1A1P33, FOXN4, FOXL2NB, BLTP3B, TTC14, ABCA9, HNRNPA1P50, RP11-372E1.1, TEX35, PYHIN1, HACE1, THSD7A, RP11-305M3.2, AGPAT4, HPN, MRPL32, PPP2R5A, SLC38A1,
IGF1R, MTF2, RP11-289K10.1, NAA15, ARHGAP15, RP11-574M7.2, BICRAL, TRMT5, TMEM184A, TRIM22, TPCN2, GTF2IP14, MTO1, RP11-561N12.1, ZNF580, RP11-568K15.1, RGPD3, SPATA6L, EXD1, DRC4, CH17-60O17.11, IGHVII-44-2D, JADE1, RPL7P23, MYOM3,
MYO3B, PHACTR1, SLITRK2, IL12RB1, CTC-498M16.3, RPL17P26, PPP2R2D, LILRB1, SLC37A2, SF3A3, PPIAP19, AC156455.2, FBXL13, ZNF556, CHMP4C, CHD6, C3orf49, WEE1, STMND1, SAP130, TBC1D13, HCAR1, ACOT11, UBTFL11, TTPAL,
CICP27, RP11-57C19.2, LRRC74B, RP11-74M13.4, PGBD2, SYCP2, NME9, STAG3L2, FRMD1, DSG3, TMEM212, RP11-515E23.1, METTL15, AL023875.1, PPIAL4C, LAMC2, RP11-460N11.2, ANKRD36BP2, ZNF785, B3GALT1, CGAS, SNAPC1, NAA16, CORO1C, NARF,
STX8P1, FAM76B, NUGGC, CHMP1B, RP11-366M4.1, CASP10, UBTFL9, SLC51A, DYNAP, TAF7, DRC3, DELEC1, PPP6R3, ODF2L, ZYG11A, AC007318.5, WDR36, POU5F2, NSD3, TMEM236, ZNF662, ACSM2A, ATP8B3, HTN3, EFCAB5
